Organism: Homo sapiens
Source: Harmonizome dataset COMPARTMENTS Text-mining Protein Localization Evidence Scores
Set type: cellular component
Association: protein-cellular component associations from automated text-mining of biomedical literature
Measurement: association by text-mining

Genes (288):
BUB1B AURKB CENPE BUB1 CENPC NDC80 BUB3 CDC20 ZW10 CENPF CENPH KNL1 CENPS NUF2 INCENP CENPA CENPT CENPB PLK1 ZWINT ZWILCH MIS12 SPC24 H3-3A H3-3B
H3-7 H3-5 SPC25 KIF2C ESPL1 SKA1 SGO1 DCTN1 CENPU CENPW SKA3 BIRC5 HJURP CDK1 ERCC6L SGO2 CDCA8 PTTG1 CKAP5 CENPN KIF18A CENPL CENPQ KIF11 MAD2L1
SKA2 DLGAP5 KIF2B KIF2A SPDL1 BCAS2 RAD21 KIF4A CLASP1 DCTN2 CLIP1 MPEG1 STRA13 TPX2 DSN1 TACC3 RANGAP1 KNTC1 RANBP2 NSL1 SUGT1 HAUS6 CCNB1 SKP1 MIS18BP1
AHCTF1 MAD2L1P1 NUMA1 SPAG5 PAFAH1B1 AURKC DIAPH2 ZNF207 TRIM17 KLHL22 BOD1 MAD1L1 KIF15 TRIP13 PTPA NUP107 CLASP2 TUBA1A REC8 CIB3 AURKA NEK2 RGPD3 CDC14A PLK2
H2AC20 H2AC19 H2AC18 NIPBL CHAMP1 RAN CNTLN CBX5 TSLIG3A CCDC93 CCDC22 SUMO1 SEH1L NEDD1 PPP1R7 SERPINB11 SMC2 CEP126 TTK DYNLT3 ZNF397 NUDCD2 PINX1 NCAPG2 FZR1
MACROH2A2 NUP37 SENP6 CDC27 USE1 KIF22 MAP4 PCSK7 TP53 SMC3 TPR H2AC17 H2AC14 H2AC12 H2AJ H2AC7 H2AC11 APC APTX H2AC4 H2AC8 H2AZ2 H2AB1 H2AB2 MACROH2A1
PRKN DDX11L8 CHEK1 GTSF1 DDX11 NUP43 CEP72 CEP57 SUMO2 PCNT DBF4 SPATC1 CETN1 NUP133 CDC5L DYNC1H1 TRIM36 IFT38 MAP7D3 TFPI NUDCD3 CSNK1D NCAPG VPS72 RGPD1
KLHL13 KLHL9 KIF23 SYCP3 MCRS1 XPO1 ATM DNAH12 DNAH14 MAP2 SUMO3 TEX14 SACK1D CDC7 TBL1XR1 MAPT DNAH5 SMC6 HAUS8 CETN2 ANAPC13 NUFIP1 WAPL RTRAF STX18
KIF18B MISP NUP98 SMC1A CDC16 PEBP1 NUP188 RABGAP1 H2AX ARPP19 NIN AJUBA TUBGCP3 GPR162 UBE2G1 STAG3 USP44 RBMY1F DNAH9 CUL3 CDC23 GPC2 MCC CYP1A2 PLK3
RBMXL1 H4C6 H4C11 H4C5 H4C9 H4C1 H4C4 H4C8 H4C12 H4C15 H4C14 H4C2 H4C3 H4C16 H4C13 CHAF1A PRKDC NUDC SENP1 PBRM1 HPRT1 ENSA BRCA1 PPP1CC HSP90AA1
FIGN RAE1 RMDN3 PAK4 METTL13 LRPAP1 RBMY1J SEPTIN5 MAPK6 PRC1 TERF1 CECR2 SMURF2 KIZ HMMR BEGAIN STAC IK IFT81 CDC34 RBMX CHFR OSBPL8 PFKL UBE2G2
LYL1 ASPM IL20RB CYP1A1 NDEL1 MND1 NCAPD2 TOP1 RACGAP1 HIPK3 MAML1 LARGE1 PLK4

Gene list: kinetochore
A multisubunit complex that is located at the centromeric region of DNA and provides an attachment point for the spindle microtubules. (Gene Ontology, GO_0000776)
